Organism: Homo sapiens
Source: Enrichr library DepMap WG CRISPR Screens Broad CellLines 2019
Set type: genes whose CRISPR knockout reduces the fitness of a cancer cell line
Resource: https://depmap.org/

Genes (381):
MXRA7, IGLON5, PTGES2, OGFR, CSH2, IRS1, NR0B2, PSPC1, EXTL1, SMARCD1, SLC3A2, SPNS1, CD2BP2, P3H4, ACSL3, UNC80, REXO2, TRNP1, TIGD1, CACNA1B, ASS1, RHEB, SPDYE2, CS, MYBPC1,
CBLN1, RALGPS1, H2BC18, BICRA, MBNL1, RPL13A, ANKRD11, ARF1, ESPN, RAD1, DNAJB13, DAXX, SAMD15, RTKN, ACTR3, LCN10, EMC6, C3orf38, UBE2J2, TRIM49C, RRAGA, XTBD1, SLC25A22, COIL, LRFN3,
FABP5, TAF1A, H2BC3, UCHL5, CIMIP5, AGXT, QKI, PEX26, FBN3, NDUFA10, LYRM2, SOX1, AUNIP, H2BC10, IFFO1, PPP1R14C, LLPH, DPH5, EIF2AK4, ZBTB7A, H1-2, TEF, OGA, MED31, MEMO1,
TPM2, RSAD1, STRN4, DAZAP1, LDB1, TULP1, CCDC144NL, TEX101, AGRN, TBC1D3F, HSD11B1L, NFIB, SYT5, PSME2, RRAGC, ACOT8, COX19, RAD54L2, KLHDC8A, RSPH6A, YJEFN3, ADNP, UFSP2, HCRTR1, ACTR5,
POLE3, ARSA, HSBP1, SCARB1, PLEKHN1, ARID5A, SLC25A28, TPM4, CTDSP1, PTTG1, SIRPA, FCHO1, KIF18B, YWHAG, EIF4EBP1, GJD4, SFTPB, MRPS2, SUCO, PRRC2C, HES2, DET1, COPS9, ALKBH1, CDK4,
MAPRE1, BLM, OR4D2, ZNF638, UBE2O, WDR83OS, SCG2, ODAD1, TBP, FANCA, ELOA, DPPA5, RASD2, MARCHF9, GZMM, TRIM54, TAF12, CNN1, FANCM, BTF3, KIF1B, FAM229A, SGPP1, GAD1, PABIR1,
CYTH3, CHRND, FANCF, PIGB, REEP1, ASB6, CHD1, SNRPB2, MRPL24, RAB23, PAEP, PDCL, OGFOD1, DLG5, H4C12, MAD2L1BP, QRICH1, DCAF15, TVP23C, KLF16, SPMIP6, E2F3, KCNC4, CIRSR, FAM153B,
TMEM177, CCNL2, IRAK1BP1, MDM2, USP38, ZNF622, ILK, RITA1, FAAP20, SPATA31A5, FOXL2, HAP1, TADA1, CDCA3, KEAP1, KRT79, CD1D, ZC3HC1, DDX19B, GOLGA6L10, RANBP3, NME2, B4GALNT2, CYFIP1, KLF6,
RHPN1, C18orf32, MYCBP, UBALD1, C1QTNF1, STAC3, GPT, SLC35G3, MEAF6, USP35, MVB12A, WDR48, FOXS1, CDPF1, GPAT2, NDUFA5, MGAT1, CTU1, PPM1G, CDH15, PRRX1, ABT1, KRTCAP2, BOLA2, NAGLU,
TAF6L, HAND2, SP9, EDIL3, LIFR, H2AC18, ZFP36L2, LEO1, ITGAV, H4C3, LAMTOR1, HDAC7, AAAS, VPS37C, FLYWCH2, IWS1, H2BC12, ERCC4, PDS5A, RASL10A, VPS37B, CRAMP1, SLC4A5, IRS2, DDN,
EEF1AKMT2, GPC6, POLE4, HMGXB3, CYB5R4, LENG1, COL9A3, OVCA2, AGBL4, MAP2K7, FANCE, KIAA0513, UBE2C, BID, METTL25, ITGB1, MZT2A, XYLT2, C2orf69, SLC9D1, KRTAP10-9, KRTAP10-1, DIDO1, DDRGK1, ZNF692,
LSM10, E2F1, SNRPA, FAM174C, H2BC15, NDUFB5, SRD5A3, APOC1, STRA13, MAPKAP1, CHRNG, CENPP, ESRRA, ARMC6, MATN1, MIX23, CDYL, MAIP1, GNL1, PRAM1, POLG, SLC35C1, CYP27B1, GDF1, BRD8,
HAAO, CENPF, TMEM190, HOXC6, SPDYE1, CA5A, SMARCA4, SRR, SNX17, EPC2, EP300, SPRR2G, RARRES2, UBE3D, NAA40, SP2, GPR35, ZNF174, MPND, CIP2A, RFC1, BRAT1, MOK, GOLGA6D, DROSHA,
PAGR1, CCDC12, KIF2C, DIAPH3, CCL4L2, KMT5A, DNMT1, GPR137, ANKRD52, KRTAP19-3, TMEM214, FOS, TRIP12, SLC35E2A, PLA2G4D, NXT1, STRN3, ELP4, SAMD4A, TMEM178A, MTRNR2L1, TMEM165, CHTF18, PGPEP1, QPCT,
ZNF383, POLR1G, TNKS, SLC39A10, TGFBR1, FRG1, UBAP2L, PALB2, PDCD6IP, MYBPHL, HNRNPA2B1, PIGH, PPIAL4D, NFKBIB, OGDH, IDH3A, LTB4R2, PRSS50, TRMT2A, RBM33, H2AC7, ECEL1, CERCAM, PHF23, SPATA21,
SAMD8, SH3RF2, PHOX2B, PLEKHM1, FTMT, LPAR2

Gene list: TTC-642
